# adenylate cyclase binding (GO:0008179)

Organism: Rattus norvegicus
Source: miEAA, GO Annotations indirect mature

microRNAs (7):
- rno-let-7a-5p
- rno-miR-1-3p
- rno-miR-181d-3p
- rno-miR-26b-5p
- rno-miR-290
- rno-miR-30e-5p
- rno-miR-543-5p
